# negative regulation of muscle atrophy

Organism: Homo sapiens
Source: Gene Ontology annotations
Aspect: biological process
Evidence codes: IEA electronic annotation

Any process that stops, prevents, or reduces the frequency, rate, or extent of muscle atrophy.

Genes annotated directly (1):
- NOL3 (nucleolar protein 3): involved in, IEA

Identifier: GO:0014736
Parent terms: is a regulation of muscle atrophy; is a negative regulation of muscle adaptation
Regulates: negatively regulates muscle atrophy
